Compound: CHEMBL323542
Species: Homo sapiens
Database: DSigDB
Evidence: PubChem bioassay activity

Targets (1):
- CYP1A2 (cytochrome P450 family 1 subfamily A member 2)
